Kinase: BUB1B (BUB1 mitotic checkpoint serine/threonine kinase B)
Species: Homo sapiens
Database: PTMsigDB
Category: kinase substrate sites from in vitro kinase-to-phosphosite screens

Substrates and sites (89):
- RIC8A (RIC8 guanine nucleotide exchange factor A): S32
- HNRNPU (heterogeneous nuclear ribonucleoprotein U): S59
- ST13 (ST13 Hsp70 interacting protein): S79
- TIMM44 (translocase of inner mitochondrial membrane 44): S193
- CARS1 (cysteinyl-tRNA synthetase 1): S388
- NOC2L (NOC2 like nucleolar associated transcriptional repressor): S673
- RPS28 (ribosomal protein S28): S4; T38
- MYL6 (myosin light chain 6): T22
- MYH9 (myosin heavy chain 9): S1713; T1151; T1155
- SRPRA (SRP receptor subunit alpha): S268
- BSDC1 (BSD domain containing 1): S323
- PDIA3 (protein disulfide isomerase family A member 3): S163
- EIF3B (eukaryotic translation initiation factor 3 subunit B): S152
- CTPS2 (CTP synthase 2): S574
- TBC1D4 (TBC1 domain family member 4): S304
- NSUN2 (NOP2/Sun RNA methyltransferase 2): T720
- TIMM8A (translocase of inner mitochondrial membrane 8A): S94
- SRPK1 (SRSF protein kinase 1): S35
- RSL24D1 (ribosomal L24 domain containing 1): S68
- KDM1A (lysine demethylase 1A): S126
- ALYREF (Aly/REF export factor): S8
- DNAAF2 (dynein axonemal assembly factor 2): S725
- PRRC2B (proline rich coiled-coil 2B): S1132
- HSPBP1 (HSPA (Hsp70) binding protein 1): S256
- PRKDC (protein kinase, DNA-activated, catalytic subunit): T2645
- BUB1B (BUB1 mitotic checkpoint serine/threonine kinase B): S697; S16; S509; S270; T464; T710
- TMOD3 (tropomodulin 3): T27
- NUP93 (nucleoporin 93): S72
- UCHL3 (ubiquitin C-terminal hydrolase L3): S126; S151
- MASTL (microtubule associated serine/threonine kinase like): S552
- SFPQ (splicing factor proline and glutamine rich): S283
- ZC3HAV1 (zinc finger CCCH-type containing, antiviral 1): S492
- TFG (trafficking from ER to golgi regulator): S8
- UBXN7 (UBX domain protein 7): S288
- SNRPA1 (small nuclear ribonucleoprotein polypeptide A'): S212
- ATP5F1A (ATP synthase F1 subunit alpha): S65; S53
- CSE1L (chromosome segregation 1 like): S366
- BCLAF1 (BCL2 associated transcription factor 1): S203
- TNPO1 (transportin 1): T327
- RPL24 (ribosomal protein L24): S7
- PYM1 (PYM1 exon junction complex associated factor): T121
- IFI27L1 (interferon alpha inducible protein 27 like 1): S5
- INF2 (inverted formin 2): S1188
- APEH (acylaminoacyl-peptide hydrolase): S185
- PRPF40A (pre-mRNA processing factor 40A): S906
- RIOK2 (RIO kinase 2): S335; S380
- SYNRG (synergin gamma): S312
- ARFGEF2 (ARF guanine nucleotide exchange factor 2): T691
- OTUD4 (OTU deubiquitinase 4): S827
- CDC5L (cell division cycle 5 like): T510
- NCK1 (NCK adaptor protein 1): S96
- TOP1 (DNA topoisomerase I): S10
- BTF3 (basic transcription factor 3): S201
- YBX3 (Y-box binding protein 3): T158
- CIAPIN1 (cytokine induced apoptosis inhibitor 1): S294
- EIF4A1 (eukaryotic translation initiation factor 4A1): S394
- RCN1 (reticulocalbin 1): S80
- CLNS1A (chloride nucleotide-sensitive channel 1A): S102
- TPM4 (tropomyosin 4): T237; T241
- SAFB2 (scaffold attachment factor B2): S207
- NUP98 (nucleoporin 98 and 96 precursor): T687
- ANLN (anillin, actin binding protein): S562
- RACGAP1 (Rac GTPase activating protein 1): S214
- NOLC1 (nucleolar and coiled-body phosphoprotein 1): S638; S644
- ZRANB2 (zinc finger RANBP2-type containing 2): S181; S188
- PTGES3 (prostaglandin E synthase 3): S113
- RETREG3 (reticulophagy regulator family member 3): S130
- PPM1G (protein phosphatase, Mg2+/Mn2+ dependent 1G): S363
- VIM (vimentin): T458
- UFD1 (ubiquitin recognition factor in ER associated degradation 1): S217
- PRRC2C (proline rich coiled-coil 2C): S893
- NASP (nuclear autoantigenic sperm protein): S433
- HERC2 (HECT and RLD domain containing E3 ubiquitin protein ligase 2): S2928
- H1-2 (H1.2 linker histone, cluster member): S2
- CTTN (cortactin): S432; S322; T323
- HSPD1 (heat shock protein family D (Hsp60) member 1): T105
- TAF7 (TATA-box binding protein associated factor 7): S200
- LMO7 (LIM domain 7): S843
- P30508: S360
- KRT18 (keratin 18): S323
- ZC3H15 (zinc finger CCCH-type containing 15): T345
- DYNLL1 (dynein light chain LC8-type 1): S14
- PEX19 (peroxisomal biogenesis factor 19): S109
- GTF2F1 (general transcription factor IIF subunit 1): S217
- MAP4 (microtubule associated protein 4): S5
- IPO5 (importin 5): S845
- ERCC5 (ERCC excision repair 5, endonuclease): S559
- PKM (pyruvate kinase M1/2): S77
- APC (APC regulator of Wnt signaling pathway): S1760
